GO term: snoRNA guided rRNA pseudouridine synthesis
Species: Danio rerio
Database: Gene Ontology annotations
Description: The intramolecular conversion of uridine to pseudouridine in an rRNA molecule during ribosome biogenesis using a snoRNA guide that targets the position of pseudouridylation.
Identifier: GO:0000454
Parent terms: is a rRNA pseudouridine synthesis
Aspect: biological process
Evidence codes: IBA biological aspect of ancestor

Genes annotated directly (1):
- gar1 (GAR1 ribonucleoprotein): involved in, IBA
